Organism: Homo sapiens
Source: Harmonizome dataset GAD Gene-Disease Associations
Set type: disease
Association: gene-disease associations curated from genetic association studies
Measurement: genetic association by data aggregation from genome-wide association and other genetic association studies

Genes (18):
- CR1 (complement C3b/C4b receptor 1 (Knops blood group))
- HLA-B (major histocompatibility complex, class I, B)
- HLA-DQB1 (major histocompatibility complex, class II, DQ beta 1)
- HLA-DRB1 (major histocompatibility complex, class II, DR beta 1)
- IL1A (interleukin 1 alpha)
- IL1RN (interleukin 1 receptor antagonist)
- IL4 (interleukin 4)
- IL6 (interleukin 6)
- SFTPA1 (surfactant protein A1)
- SFTPA2 (surfactant protein A2)
- SFTPB (surfactant protein B)
- SFTPC (surfactant protein C)
- SFTPD (surfactant protein D)
- TERC (telomerase RNA component)
- TERT (telomerase reverse transcriptase)
- TGFB1 (transforming growth factor beta 1)
- TNF (tumor necrosis factor)
- VEGFA (vascular endothelial growth factor A)

Gene set: pulmonary fibrosis
